Metabolic myopathy
Homo sapiens, DisGeNET, all sources

UMLS: C0270984
Class: Disease or Syndrome

Score 0.3 or more (2):
- CPT2 (carnitine palmitoyltransferase 2)
- ACADVL (acyl-CoA dehydrogenase very long chain)

Score below 0.1, mostly text-mined (16):
- AMPD1 (adenosine monophosphate deaminase 1)
- APRT (adenine phosphoribosyltransferase)
- CACNA1S (calcium voltage-gated channel subunit alpha1 S)
- DMD (dystrophin)
- ENO3 (enolase 3)
- GAA (alpha glucosidase)
- MFAP1 (microfibril associated protein 1)
- PGAM2 (phosphoglycerate mutase 2)
- PYGM (glycogen phosphorylase, muscle associated)
- MADD (MAP kinase activating death domain)
- GDF15 (growth differentiation factor 15)
- SRA1 (steroid receptor RNA activator 1)
- COQ2 (coenzyme Q2, polyprenyltransferase)
- GMPPB (GDP-mannose pyrophosphorylase B)
- CHD7 (chromodomain helicase DNA binding protein 7)
- PNPLA2 (patatin like domain 2, triacylglycerol lipase)
